acrocephalosyndactylia
Xenopus laevis, Alliance of Genome Resources disease annotations

A synostosis that results in craniosynostosis and syndactyly.

Identifier: DOID:12960
Synonyms: Acrocephalosyndactyly (Apert); Acrocephalosyndactyly, Type 1; Acrocephaly, Skull Asymmetry, and Mild Syndactyly; ACS1; Apert Crouzon Disease; Apert Syndrome
Parent terms: is a syndactyly; is a synostosis; is a craniosynostosis
Child terms with annotated genes: Carpenter syndrome (3); Pfeiffer syndrome (4); Greig cephalopolysyndactyly syndrome (2); Saethre-Chotzen syndrome (4)
Evidence codes: IEA electronic annotation

Associated genes (6):
- fgfr1.L (fibroblast growth factor receptor 1 L homeolog): implicated via orthology, IEA based on FGFR1 (Hsa)
- fgfr1.S (fibroblast growth factor receptor 1 S homeolog): implicated via orthology, IEA based on FGFR1 (Hsa)
- fgfr2.L (fibroblast growth factor receptor 2 L homeolog): implicated via orthology, IEA based on FGFR2 (Hsa)
- fgfr2.S (fibroblast growth factor receptor 2 S homeolog): implicated via orthology, IEA based on FGFR2 (Hsa)
- twist1.L (twist family bHLH transcription factor 1 L homeolog): implicated via orthology, IEA based on TWIST1 (Hsa)
- twist1.S (twist family bHLH transcription factor 1 S homeolog): implicated via orthology, IEA based on TWIST1 (Hsa)

Further genes annotated to more specific terms (5):
- gli3.L (GLI family zinc finger 3 L homeolog)
- megf8.L (multiple EGF-like-domains 8 L homeolog)
- gli3.S (GLI family zinc finger 3 S homeolog)
- rab23.S (RAB23, member RAS oncogene family S homeolog)
- megf8.S (multiple EGF-like-domains 8 S homeolog)
